Organism: Homo sapiens
Source: ChEA3 tissue library, muscle
Content: genes co-expressed with the factor in samples of this tissue

Co-expressed genes (300):
SCN11A DCHS2 TMPRSS15 SLITRK5 WDR87 DSCAM RGR ABC7-42418200C9.1 MC2R ADAMTSL3 GRM4 DNAH8 CPB1 ABCC13 ELAVL4 XKR4 AMER2 FAM135B LUZP2 GRM5 IL5RA ADGRG2 NEXMIF GRID2 ABCA12
RP11-341D18.2 ST18 CDH7 GABRG1 OR2H1 HYDIN CSMD3 RD3 SFT2D2 TBC1D32 ZNF72BP HHLA1 GRAMD4P3 CTD-2311M21.2 MORC4 CYSLTR1 SHCBP1L CHIAP2 AC105342.1 FOXD4L5 PPIAL4G TMEM45A TBC1D8B DLGAP2 LRTM3
TDRD15 RP1-274L7.4 BLOC1S6 GRIN2B ZNF355P OR11A1 ST8SIA1 TCP10L3 GOLGA8CP COL6A5 USH2A ST8SIA3 SCML4 ANKRD31 ANKRD36BP2 PCSK5 REXO1L1P SAGE4P USP17L11 ROCK1P1 NTRK3 PIWIL1 FTO MAB21L3 MORC1
CFAP54 TCAF2 DACH2 AC008565.1 SLC22A11 ENPP6 MIPOL1 CYP27C1 SPATA31D5P ZDHHC15 TOPAZ1 ASB3 PIK3C2G KSR2 GABRG3 ADAM18 INTU DSG4 GS1-54N10.1 ASTN2 MUC7 ORC4 ODF2L SCD5 KPNA5
CFAP65 SPTA1 MGAT4D CFHR5 HTN1 OPHN1 GABRR3 WDPCP SCGB3A2 GOLGA8F RP4-791C19.1 ABCA13 FAM124B RFX4 HRG THUMPD1 NAALADL2 RAD51AP2 RP11-626K17.5 CFHR4 CCDC169 RP11-241F15.3 SULT1B1 SPEF2 ZNF37BP
ZNF519 C4orf36 DCDC1 ACTR3BP2 C18orf63 LDHAL6CP C1orf141 ANKRD20A3P CNGB3 CCDC122 OR4A14P VN2R3P FSIP2 ANXA13 ZNF788P CYP2C9 EXD1 KMO SKINT1L GNRHR2 DCC ZSCAN30 ZNF804B NOS2P3 HTR2C
ADGRG4 EFCAB6 PON3 ANKRD20A8P CLDN10 CFAP69 SLCO1A2 OPRM1 ARHGAP42P5 GABRA1 FAM241A UGT8 TMPRSS3 ADAM7 TMEM212 ATP5MGL BRS3 KLRD1 XRCC2 MROH2B SIAH3 TRPC5 PARP15 GLIPR1L2 KYNU
BAGE2 OR4F17 C1orf87 SLITRK2 CDC27P1 BOD1L2 ZC3H11D XKR7 PHKBP1 SRRM4 ZKSCAN3 ZFP14 TRAPPC3L KCNV1 CYP7A1 AC008132.13 LRRK1 MTRFR TPK1 KCNE4 KIAA1328 GXYLT1P3 SSX6P PACRGL ZNF585B
RAB6C-AS1 ATP10B SFTPB RGS13 TMCO5A IGFL4 DNAH7 MMS22L NME7 GALNTL5 RP11-526D8.7 FAM228B ACSM2A SPC25 FCRL4 HERC2P8 RP11-308D16.2 RP11-153M7.3 FRK PCDHA4 CDC27P3 C12orf42 ADAM2 FAM9B RP11-331G2.6
ARHGAP15 CLLU1 RP11-749H20.3 PCDH11X CYP46A1 SRD5A1 EYS XKR9 MYT1L REDIC1 SLC15A5 TENT5D RGSL1 STPG2 VN1R7P BNIP3P41 EFHC1 GPR12 CCDC73 HERC2P5 HLA-DQA1 PAK5 ATP9B DNAH2 ZNF471
RP11-313J2.1 ANKRD30BP2 AXDND1 AKR1B10P2 MOBP HSF5 FGF13 SLC9A4 FAM111B DYNAP NIBAN3 ADGRF1 SLC17A3 DOCK11P1 SEPTIN14 SLC7A9 IYD AP002962.1 HTN3 CDKL5 B4GALNT2 MGAT4C RP11-536C10.3 TCTN1 IQCF3
RNF17 POTEC PPIP5K2 RNF125 OFCC1 PXYLP1 SHISA9 SERPINI2 FCRL5 ARMC3 GPR149 FBXO24 ZNF562 AL023806.1 UGT2A1 RPAP2 ZBTB8A GSG1 SULT1C5P SVOPL CPN2 TCP11X2 EPPIN SEMG2 AC009299.4

Transcription factor: NPAS3 (neuronal PAS domain protein 3)
